Organism: Homo sapiens
Source: Harmonizome dataset Pathway Commons Protein-Protein Interactions
Set type: interacting protein
Association: protein-protein associations from low-throughput or high-throughput protein-protein interaction data
Measurement: association by data aggregation

Genes (2):
SUZ12, NUDC

Gene list: TBL1Y
transducin (beta)-like 1, Y-linked. The protein encoded by this gene has sequence similarity with members of the WD40 repeat-containing protein family. The WD40 group is a large family of proteins, which appear to have a regulatory function. It is believed that the WD40 repeats mediate protein-protein interactions and members of the family are involved in signal transduction, RNA processing, gene regulation, vesicular trafficking, cytoskeletal assembly and may play a role in the control of cytotypic differentiation. This gene is highly similar to TBL1X gene in nucleotide sequence and protein sequence, but the TBL1X gene is located on chromosome X and this gene is on chromosome Y. This gene has three alternatively spliced transcript variants encoding the same protein. [provided by RefSeq, Jul 2008] (NCBI Entrez Gene Database, 90665)
Link: http://www.ncbi.nlm.nih.gov/gene/90665
